Organism: Homo sapiens
Source: Harmonizome dataset dbGAP Gene-Trait Associations
Set type: trait
Association: gene-trait associations curated from genetic association studies
Measurement: genetic association by data aggregation from genome-wide association and other genetic association studies

Genes (7):
- ANO2 (anoctamin 2)
- PKP1 (plakophilin 1)
- SDK2 (sidekick cell adhesion molecule 2)
- CALCOCO1 (calcium binding and coiled-coil domain 1)
- GRM7 (glutamate metabotropic receptor 7)
- RPS9P4 (ribosomal protein S9 pseudogene 4)
- TNFRSF21 (TNF receptor superfamily member 21)

Gene list: Panic Disorder
An anxiety disorder that is characterized by unexpected and repeated episodes of intense fear accompanied by physical symptoms that may include chest pain, heart palpitations, shortness of breath, dizziness, or abdominal distress. (Human Disease Ontology, DOID_594)
